negative regulation of postsynaptic density organization (GO:1905875)
Homo sapiens, miEAA, GO Annotations indirect mature

microRNAs (29):
hsa-miR-5011-5p, hsa-miR-4653-5p, hsa-miR-3662, hsa-miR-3921, hsa-miR-7975, hsa-miR-4789-3p, hsa-miR-1252-3p, hsa-miR-301a-5p, hsa-miR-3920, hsa-miR-335-3p, hsa-miR-4789-5p, hsa-miR-190a-3p, hsa-miR-5702, hsa-miR-377-3p, hsa-miR-10b-3p, hsa-miR-384, hsa-miR-138-1-3p, hsa-miR-603, hsa-miR-146a-3p, hsa-miR-29a-5p, hsa-miR-3191-5p, hsa-miR-8485, hsa-miR-362-3p, hsa-miR-301b-5p, hsa-miR-5571-3p,
hsa-miR-3941, hsa-miR-3685, hsa-miR-937-5p, hsa-miR-329-3p
